G1 to G0 transition involved in cell differentiation
Bos taurus, Gene Ontology annotations

A cell cycle arrest process that results in arrest during G1 phase, whereupon the cell enters G0 phase, in the context of cell differentiation.

Identifier: GO:0070315
Synonyms: G1/G0 transition involved in cell differentiation
Parent terms: is a G1 to G0 transition; part of cell differentiation
Aspect: biological process
Evidence codes: IEA electronic annotation

Genes annotated directly (1):
- ZNF503 (zinc finger protein 503): involved in, IEA
